Organism: Homo sapiens
Source: Gene Ontology annotations
Aspect: biological process
Evidence codes: IBA biological aspect of ancestor; IDA direct assay; IEA electronic annotation; NAS non-traceable author statement

Genes annotated directly (4):
- BCKDK (branched chain keto acid dehydrogenase kinase): involved in, NAS PMID:2403034
- ETFA (electron transfer flavoprotein subunit alpha): involved in, IDA PMID:25416781
- ETFB (electron transfer flavoprotein subunit beta): involved in, IDA PMID:25416781
- IL4I1 (interleukin 4 induced 1): involved in, IBA

Genes annotated directly: involved in, IEA (9):
- AADAT (aminoadipate aminotransferase)
- ALDH7A1 (aldehyde dehydrogenase 7 family member A1)
- CRYM (crystallin mu)
- DAO (D-amino acid oxidase)
- DHTKD1 (dehydrogenase E1 and transketolase domain containing 1)
- ENOSF1 (enolase superfamily member 1)
- GCDH (glutaryl-CoA dehydrogenase)
- PIPOX (pipecolic acid and sarcosine oxidase)
- PRODH2 (proline dehydrogenase 2)

Complexes and other annotated entities (1):
- Mitochondrial electron transfer flavoprotein complex: involved in, IDA PMID:25416781

Further genes annotated to more specific terms (102):
A0AAG2SXN7, AASS, ABAT, ACAD8, ACADSB, ACAT1, ACMSD, ADSS2, AFMID, AGMAT, AGXT, AGXT2, ALDH18A1, ALDH4A1, ALDH5A1, ALDH6A1, AMDHD1, AMT, ARG1, ARHGAP11B, ASRGL1, ASS1, AUH, BCAT1, BCAT2,
BCKDHA, BCKDHB, BLMH, CAD, CARNMT1, CARNS1, CBS, CDO1, CRAT, CSAD, DBT, DDAH1, DDO, DLD, ECHDC2, ECHS1, FAH, GAD1, GCAT, GCSH, GLDC, GLS, GLS2, GLUD1, GLUD2,
GLUL, GLYAT, GOT1, GOT2, GPT, GPT2, GSTZ1, HAAO, HAL, HDC, HGD, HIBADH, HIBCH, HMGCL, HMGCLL1, HNMT, HOGA1, HPD, HSD17B10, HYKK, IDO1, IDO2, IVD, KMO, KYNU,
MAT1A, MCCC1, MCCC2, MTRR, NOS1, NOS2, NOS3, OAT, OTC, PAH, PPM1K, PRODH, PYCR1, PYCR2, PYCR3, RIDA, RIMKLA, RIMKLB, SDS, SDSL, SHMT1, SHMT2, SLC25A21, SLC25A44, TAT,
TDO2, UROC1

GO term: amino acid catabolic process
The chemical reactions and pathways resulting in the breakdown of amino acids, organic acids containing one or more amino substituents.
Identifier: GO:0009063
Synonyms: amino acid breakdown; amino acid catabolism; amino acid degradation; cellular amino acid catabolic process
Parent terms: is a amino acid metabolic process; is a catabolic process
Child terms with annotated genes: L-arginine catabolic process (7); L-asparagine catabolic process (1); L-aspartate catabolic process (5); L-glutamate catabolic process (10); L-glutamine catabolic process (10); glycine catabolic process (3); L-histidine catabolic process (7); L-phenylalanine catabolic process (7); L-proline catabolic process (5); L-serine catabolic process (6); L-threonine catabolic process (4); L-tryptophan catabolic process (9); L-tyrosine catabolic process (5); L-ornithine catabolic process (1); branched-chain amino acid catabolic process (26); L-methionine catabolic process (1); GABA catabolic process (2); L-citrulline catabolic process (1); L-cysteine catabolic process (4); trans-4-hydroxy-L-proline catabolic process (5); L-lysine catabolic process (11); D-amino acid catabolic process (2); L-alanine catabolic process (4); L-homocysteine catabolic process (3)
